# Activated CD4+ T cell, Peripheral blood

Organism: Homo sapiens
Source: CellMarker 2.0
Tissue: Peripheral blood
Condition: normal

Marker genes (10):
- CCR7 (C-C motif chemokine receptor 7): experiment (PMID 34950144)
- CD3E (CD3 epsilon subunit of T-cell receptor complex): experiment (PMID 34950144)
- CD4 (CD4 molecule): experiment (PMID 34950144)
- CD40LG (CD40 ligand): reported as CD154; experiment (PMID 34950144)
- CD69 (CD69 molecule): experiment (PMID 34324441)
- ICOS (inducible T cell costimulator): experiment (PMID 34324441)
- SELL (selectin L): experiment (PMID 34950144)
- SOCS3 (suppressor of cytokine signaling 3): experiment (PMID 34324441)
- STAT3 (signal transducer and activator of transcription 3): experiment (PMID 34324441)
- TCF7 (transcription factor 7): experiment (PMID 34950144)

Cell Ontology: CL:0001043
Papers: The effect of low-dose IL-2 and Treg adoptive cell therapy in patients with type 1 diabetes. JCI insight 2021 (PMID 34324441) | Dissecting the Landscape of Activated CMV-Stimulated CD4+ T Cells in Humans by Linking Single-Cell RNA-Seq With T-Cell Receptor Sequencing. Frontiers in immunology 2021 (PMID 34950144)
